glucose intolerance
Danio rerio, Alliance of Genome Resources disease annotations

A pathological state in which BLOOD GLUCOSE level is less than approximately 140 mg/100 ml of PLASMA at fasting, and above approximately 200 mg/100 ml plasma at 30-, 60-, or 90-minute during a GLUCOSE TOLERANCE TEST. This condition is seen frequently in DIABETES MELLITUS, but also occurs with other diseases and MALNUTRITION.

Identifier: DOID:10603
Synonyms: glucose intolerances; glucose malabsorption; impaired glucose tolerance; impaired glucose tolerances; malabsorption of glucose
Parent terms: is a hyperglycemia
Evidence codes: IEA electronic annotation

Associated genes (23):
- hnf1a (HNF1 homeobox a): implicated via orthology, IEA based on HNF1A (Hsa)
- si:busm1-194e12.8 (si:busm1-194e12.8): implicated via orthology, IEA based on HLA-DQA1 (Hsa)
- pon1 (paraoxonase 1): implicated via orthology, IEA based on PON1 (Hsa)
- zgc:123107 (zgc:123107): implicated via orthology, IEA based on HLA-DQA1 (Hsa)
- slc27a1b (solute carrier family 27 member 1b): marker via orthology, IEA based on Slc27a1 (Rno)
- wfs1a (Wolfram syndrome 1a (wolframin)): implicated via orthology, IEA based on Wfs1 (Rno)
- plac8.1 (placenta associated 8, tandem duplicate 1): marker via orthology, IEA based on Plac8 (Rno)
- lepa (leptin a): implicated via orthology, IEA based on Lep (Rno)
- prdx3 (peroxiredoxin 3): marker via orthology, IEA based on Prdx3 (Rno)
- pax6b (paired box 6b): implicated via orthology, IEA based on PAX6 (Hsa)
- slc27a1a (solute carrier family 27 member 1a): marker via orthology, IEA based on Slc27a1 (Rno)
- adipor2 (adiponectin receptor 2): marker via orthology, IEA based on Adipor2 (Rno)
- neurod1 (neuronal differentiation 1): implicated via orthology, IEA based on NEUROD1 (Hsa)
- coq2 (coenzyme Q2, polyprenyltransferase): marker via orthology, IEA based on Coq2 (Rno)
- pax6a (paired box 6a): implicated via orthology, IEA based on PAX6 (Hsa)
- mhc2dga (major histocompatibility complex class II DGA gene): implicated via orthology, IEA based on HLA-DQA1 (Hsa)
- mhc2daa (major histocompatibility complex class II DAA gene): implicated via orthology, IEA based on HLA-DQA1 (Hsa)
- plac8.2 (placenta associated 8, tandem duplicate 2): marker via orthology, IEA based on Plac8 (Rno)
- hspd1 (heat shock protein family D (Hsp60) member 1): implicated via orthology, IEA based on HSPD1 (Hsa)
- ccl35.1 (chemokine (C-C motif) ligand 35, duplicate 1): marker via orthology, IEA based on CCL5 (Hsa)
- ccl35.2 (chemokine (C-C motif) ligand 35, duplicate 2): marker via orthology, IEA based on CCL5 (Hsa)
- lepr (leptin receptor): implicated via orthology, IEA based on Lepr (Rno)
- neurog3 (neurogenin 3): implicated via orthology, IEA based on NEUROG3 (Hsa)
